AVIAN PALLIUM
Homo sapiens, Enrichr library TISSUES Experimental 2025

Set type: genes or proteins expressed in a tissue or cell type
Resource: https://tissues.jensenlab.org/Search

Genes (1161):
A2M AARS1 AARS2 ABAT ABCA2 ABCD3 ABHD17A ABI1 ABLIM1 ACD ACSL3 ACTN1 ACTR10 ACTR1B ACTR2 ACTR3 ACTR3B ACYP2 ADAR ADD1 ADD3 ADGRB2 ADGRG1 AGAP3 AGPAT1
AGXT AHCYL1 AK5 AKAP11 AKR1B1 ALDH2 ALDH9A1 ALDOC ALKBH5 AMN AMZ2 ANAPC11 ANK2 ANK3 ANKRD46 ANP32B ANXA5 ANXA7 AP2A1 AP2M1 AP2S1 AP3D1 AP3S1 APBA2 APLP1
APMAP APOD APOE APP ARCN1 ARF3 ARF4 ARFIP2 ARGLU1 ARHGAP21 ARHGAP45 ARHGEF9 ARL5A ARL6IP1 ARL6IP4 ARL6IP5 ARL8B ARMCX3 ARNT2 ARPC1A ARPC2 ARPC3 ARPC5 ARPP19 ARV1
ARVCF ASAP2 ASNS ASS1 ASTN1 ATF4 ATP13A2 ATP1A2 ATP1A3 ATP1B3 ATP2A2 ATP2B1 ATP5F1A ATP5F1B ATP5F1D ATP5F1E ATP5IF1 ATP5MC3 ATP5MF ATP5MG ATP5MJ ATP5MK ATP5PB ATP5PD ATP5PF
ATP5PO ATP6AP1 ATP6AP2 ATP6V0C ATP6V0D1 ATP6V0E2 ATP6V1A ATP6V1B2 ATP6V1D ATP6V1F ATP6V1G2 ATP6V1H ATP8A1 ATP9A ATXN10 B2M B4GAT1 BAALC BASP1 BBS2 BCAS1 BEX2 BEX3 BEX4 BHLHE41
BIN1 BLCAP BMERB1 BNIP3 BNIP3L BPHL BSG BTBD1 BTBD3 BTBD6 BZW1 CA2 CACNG3 CADM1 CALM1 CALM2 CALM3 CALY CAMK2G CAMK2N1 CAMK2N2 CAMLG CANX CAP1 CAPNS1
CAPZA2 CAPZB CBX6 CBX7 CCDC47 CCDC85B CCDC92 CCT3 CCT4 CCT5 CCT8 CD200 CD59 CD63 CD74 CD81 CD9 CD99 CDIPT CDK2AP1 CDKN1B CELF1 CELF2 CELF4 CFH
CHGB CHL1 CHMP5 CHN1 CHPT1 CHST1 CHST2 CIRBP CISD1 CKB CLASP2 CLDND1 CLIP3 CLPTM1 CLSTN1 CLTA CLTC CLU CMPK1 CNBP CNDP2 CNIH2 CNTNAP1 COPB1 COPRS
COPS8 COX4I1 COX5A COX5B COX6A1 COX6B1 COX6C COX7A2 COX7A2L COX7B COX8A COXFA4 CPE CPSF7 CREB3L3 CREG1 CRYAB CRYM CS CSDE1 CSNK2B CSRP1 CST3 CSTB CTBP1
CTNNA2 CTNND2 CTSB CUTA CX3CR1 CXXC1 CYB5R3 CYCS CYFIP2 CYP46A1 DBNDD2 DCLK1 DCTN2 DCTN3 DCTN6 DDAH1 DDHD2 DDOST DDR1 DDX1 DDX17 DDX24 DDX39B DDX5 DDX55
DENND5A DGKZ DIRAS2 DKK3 DMTN DNAAF3 DNAJA1 DNAJC25 DNAJC5 DNAJC6 DNER DNM1 DNM3 DOCK4 DPYSL2 DSTN DUSP12 DVL1 DYNC1I2 DYNC1LI2 DYNC2I2 DYNLL1 DYNLRB1 DYNLT3 ECHS1
EDF1 EEF1A2 EEF1B2 EEF2 EFHD1 EFHD2 EFR3A EHD3 EIF1 EIF1B EIF3CL EIF3E EIF3F EIF3H EIF3K EIF3L EIF4A2 EIF4A3 EIF4G2 EIF4H EIF5 ELOB EMC7 EML6 ENC1
ENO1 ENO2 ENOPH1 ENPP2 ENSA EPB41L3 EPB41L5 EPHX1 EPM2AIP1 EPS15 ERBIN ERH ERP29 ESD ESYT2 ETFA ETNPPL EVI2A EVL FABP5 FABP7 FAM107A FAM120A FAM171A1 FAM3C
FAM53C FAM8A1 FARSB FASN FAU FBXL5 FBXO9 FDFT1 FGF13 FGFR3 FIBP FKBP1A FKBP1C FKBP2 FKBP3 FLYWCH2 FMNL2 FNTA FOXG1 FSCN1 FTH1 FTO FUNDC1 FUS FXYD7
FYCO1 FYN G3BP2 GABARAP GABARAPL2 GABBR1 GABBR2 GABRA2 GABRA5 GALNT11 GAP43 GARS1 GAS7 GATM GCC2 GCSH GDE1 GDI1 GET1 GET4 GFAP GGACT GGCT GHITM GIT1
GJA1 GKN1 GLO1 GLRB GLRX5 GLUL GMFB GNAQ GNB1 GNG3 GNG5 GNPTG GOLGA7 GOLPH3 GOLT1A GPM6A GPM6B GPR37 GPRASP1 GPRC5B GPX4 GRAMD2B GRIA2 GRID2 GRINA
GRM3 GRTP1 GSN GSTA4 GSTM3 GTF2I GUCY1B1 GUK1 GYG1 H2AZ1 H3-3B H3-5 HADHB HAGH HAX1 HDAC1 HDDC2 HDGFL3 HERPUD1 HIF1A HIGD1A HINT1 HMGN1 HMGN3 HNRNPA2B1
HNRNPAB HNRNPD HNRNPDL HNRNPH1 HNRNPH2 HNRNPK HNRNPR HOPX HPCAL1 HPCAL4 HPRT1 HSD17B12 HSP90AA1 HSP90AB1 HSP90B1 HSPA1A HSPA1B HSPA2 HSPA5 HSPA8 HSPB8 HSPD1 HSPE1 HSPH1 HTATSF1
HTRA1 HYOU1 IARS1 IARS2 ID2 ID4 IDS IGFBP7 IL6ST IMPA1 INA INO80B INPP5F IQCJ IRS2 ISCU ITFG1 ITGAV ITM2B ITM2C ITPK1 JTB JUND KARS1 KCMF1
KCNAB2 KCNK1 KCNQ2 KCTD1 KCTD12 KIAA0232 KIAA0513 KIF1B KIF20B KIF23 KIF5B KIF5C KIFBP KLC1 KLHDC2 KLHL2 KTN1 LAMP1 LAMTOR1 LAMTOR5 LANCL1 LAPTM4A LAPTM4B LASP1 LDHA
LDHD LDOC1 LENG8 LGALS3 LGI1 LHFPL6 LMBRD1 LMO4 LONP1 LRIG1 LRP11 LRPAP1 LRRC47 LRRC8A LRRC8D LUC7L3 LY6H LZTS1 MACF1 MAGED1 MAGEH1 MAN2A2 MAP1B MAP1LC3B MAP1LC3B2
MAP7 MAP7D1 MAPK6 MAPT MARCKS MAST3 MAT2B MBOAT7 MDH2 MEF2C MEGF9 METTL9 MFF MGLL MGST1 MGST3 MICAL2 MICU2 MLF2 MMADHC MMD MNT MOAP1 MOBP MORF4L1
MORF4L2 MPC1 MPC2 MPPE1 MRFAP1 MRFAP1L1 MRPL3 MRPL41 MRPL52 MRPL57 MRTFB MSANTD3-TMEFF1 MSL1 MSMO1 MT3 MTCH1 MTIF3 MTPN MXI1 MXRA7 MYCBP2 MYH10 MYL12A MYL12B MYL6
MYL6B MYO10 MYO1D MYT1L NAE1 NAP1L1 NAP1L2 NAP1L3 NAPSA NARS1 NCAN NCKAP1 NCOA4 NDEL1 NDFIP1 NDRG1 NDRG2 NDRG3 NDRG4 NDUFA1 NDUFA11 NDUFA12 NDUFA5 NDUFAB1 NDUFB1
NDUFB10 NDUFB11 NDUFB2 NDUFB4 NDUFB5 NDUFB6 NDUFB8 NDUFB9 NDUFC1 NDUFC2 NDUFS2 NDUFS5 NDUFV1 NDUFV2 NEDD8 NEFM NEK7 NELL2 NFAM1 NFE2L1 NGRN NIBAN2 NISCH NLRP1 NME2
NME7 NMNAT2 NNAT NOMO1 NONO NOP53 NPDC1 NPM1 NPPC NPTX1 NPTX2 NPTXR NPY NR2F1 NRCAM NRGN NRN1 NSA2 NSF NSG2 NSMF NT5C3B NTRK2 NUCKS1 NUP210L
OAT OAZ1 OAZ2 OCIAD1 OFD1 OLA1 OLFM1 OMG OPCML OPTN OSBPL1A OVOL3 P4HTM PACSIN1 PAFAH1B1 PALM PAPSS1 PAQR6 PARK7 PCBP1 PCDH8 PCDH9 PCDHGC4 PCMT1 PCNP
PCP4 PCSK1N PDCD10 PDCD6IP PDE2A PDHB PDZD9 PEA15 PEBP1 PEG10 PEG3 PFDN5 PFKL PFKM PFKP PFN1 PFN2 PGAM4 PGBD5 PGK1 PGRMC1 PHB2 PHYHIP PI4KA PINK1
PIP5K1C PITPNB PJA2 PJVK PKIA PKM PLAAT3 PLCB1 PLCD3 PLD3 PLEKHA7 PLEKHB1 PLEKHB2 PLLP PLP1 PLPP3 PLPPR4 PLS3 PMP2 PMPCB PNMA1 PNMA2 PNMA8A PNPLA6 POGZ
POLR2L POLR3H POMP PON2 PP2D1 PPA1 PPP1R1B PPP2CA PPP2CB PPP2R1A PPP2R2C PPP3CB PPT1 PRAF2 PRAM1 PRCP PRDX1 PRDX2 PRDX3 PRDX5 PREPL PRG2 PRICKLE4 PRKACB PRKAR1A
PRKAR1B PRKCB PRXL2B PSD3 PSMA4 PSMA6 PSMB1 PSMB3 PSMB6 PSMB7 PSMC1 PSMD1 PSMD10 PSMD14 PSMD8 PTDSS1 PTGES3 PTP4A2 PTPRZ1 PTS PTTG1IP PUF60 PUM1 PXMP2 QDPR
QKI R3HDM2 RAB10 RAB1A RAB2A RAB31 RAB3A RAB3GAP1 RAB40B RAB6A RAB6B RAB6C RAB7A RABAC1 RABGAP1 RACK1 RAD21 RAD23B RAN RANBP9 RAP1A RAP1GDS1 RBBP7 RBFOX2 RBM39
RCAN2 REC114 REEP1 REEP5 RETREG2 RETSAT RFK RGCC RGS4 RGS5 RHBDD2 RHEB RHOA RHOB RIPK2 RNF103-CHMP3 RNF11 RNF13 RNF187 RNPS1 RPAIN RPL10A RPL11 RPL14 RPL18
RPL18A RPL19 RPL22 RPL23 RPL27 RPL27A RPL28 RPL30 RPL32 RPL34 RPL35 RPL35A RPL36A RPL36AL RPL37 RPL37A RPL39 RPL4 RPL5 RPL6 RPL8 RPL9 RPLP0 RPLP1 RPLP2
RPS11 RPS13 RPS14 RPS15 RPS15A RPS16 RPS18 RPS19 RPS21 RPS23 RPS24 RPS25 RPS26 RPS27A RPS28 RPS29 RPS3 RPS3A RPS4X RPS5 RPS6 RPS7 RPS8 RPS9 RRAGA
RSF1 RSPH10B RTL6 RTN1 RTN3 RTN4 RUNDC3A RWDD1 S100A10 S100A13 S100A9 S100B SARAF SARS1 SATB1 SCAND3 SCD SCG2 SCG5 SCN3B SCOC SCRG1 SCRN1 SDCBP SEC11C
SEC61B SEC62 SELENOF SELENOT SELENOW SEPTIN2 SEPTIN4 SEPTIN7 SERF1A SERINC1 SERINC3 SERP1 SERPINE2 SERPINI1 SET SF1 SFTPA2 SGK1 SGSM2 SH2B3 SH3BGRL SH3GL2 SHTN1 SIRT2 SKP1
SLBP SLC12A5 SLC17A7 SLC1A3 SLC24A3 SLC25A18 SLC25A22 SLC25A3 SLC25A5 SLC25A6 SLC2A3 SLC30A9 SLC35E2B SLC38A1 SLC6A1 SLC6A17 SLC6A8 SLIRP SNAP25 SNAP91 SNCA SNN SNU13 SNW1 SNX10
SNX22 SNX32 SOBP SOD1 SORL1 SPARC SPARCL1 SPATA9 SPCS1 SPCS2 SPINT2 SPOCK1 SPOCK2 SPTAN1 SPTBN1 SRI SRMS SRP14 SRP9 SRPK3 SRRM2 SRSF1 SRSF11 SRSF2 SRSF3
SRSF5 SRSF9 SSR4 SST ST13 STARD7 STAU1 STMN2 STMN4 STXBP1 SUB1 SUCLA2 SUCLG1 SULT4A1 SUMO2 SV2A SV2B SYBU SYN1 SYNGR1 SYNGR3 SYNJ1 SYT1 SYT12 SYT4
TAC1 TAC4 TACC1 TAF7 TAGLN3 TAX1BP1 TBCA TBCB TCEAL2 TCEAL4 TCEAL5 TCEAL6 TCEAL7 TERF2IP TEX35 TF TFPT TFRC TGOLN2 THOC7 THY1 TIMM22 TIMM8B TIMMDC1 TKT
TLE5 TM2D3 TM9SF2 TMA7 TMED10 TMEFF2 TMEM130 TMEM14A TMEM14B TMEM178A TMEM230 TMEM254 TMEM35A TMEM47 TMEM54 TMEM59 TMEM59L TMEM63B TMEM70 TMEM9B TMPRSS4 TMSB10 TMSB4X TMT1A TMX4
TNPO2 TOB1 TOMM20 TOMM40 TOMM7 TPD52 TPI1 TPT1 TRIM28 TRIM37 TRIM44 TRIM9 TRIR TSC1 TSC22D1 TSC22D3 TSLIG3A TSPAN13 TSPAN3 TSPAN7 TSPYL1 TSPYL4 TTBK1 TTC19 TTC3
TTR TTYH1 TTYH2 TUBA1A TUBA4A TUBB4A TUFM TXNL1 TXNL4A U2AF1 UBA1 UBA2 UBA52 UBB UBC UBE2D3 UBE2E1 UBE2E3 UBL3 UBL5 UBQLN2 UCHL1 UFC1 UFM1 UGP2
UHMK1 UQCR10 UQCRB UQCRC1 UQCRFS1 UQCRH UQCRQ UROS USP11 USP48 VAMP2 VBP1 VDAC1 VDAC2 VDAC3 VIM VOPP1 VPS4A VPS51 VPS52 VSNL1 VTA1 VTI1B WASF1 WASF3
WBP2 WDR45B WDR47 WDR7 WDR82 WIF1 WIPI2 WNT3A WSB2 XPNPEP3 XRCC6 YBX1 YME1L1 YPEL5 YWHAB YWHAE YWHAH YWHAQ YWHAZ ZBTB18 ZC3H11A ZC3H15 ZCCHC24 ZCRB1 ZFAND2B
ZFAND5 ZFP36 ZFR ZMIZ1 ZMYND11 ZNF28 ZNF365 ZNF581 ZNF706 ZNF786 ZSCAN18
